# miR-412-5p

Organism: Mus musculus
Source: TargetScan Mouse
Method: predicted from conserved seed matches in 3' UTRs; 8mer sites are usually the strongest, then 7mer-m8 and 7mer-A1

Predicted targets whose best site is 7mer-1a (1):
- Dhx15 (DEAH-box helicase 15)

Predicted targets whose best site is 8mer (1):
- Xpo1 (exportin 1)
